MCF2L-AS1 (MCF2L antisense RNA 1)
Homo sapiens, LncTarD

Positively regulated targets (2):
- RAB22A (RAB22A, member RAS oncogene family): Colorectal cancer, ceRNA(miR-105-5p), epithelial to mesenchymal transition(+);cell proliferation(+);cell migration(+);cell invasion(+); PMID 34592939
- RUNX2 (RUNX family transcription factor 2): Osteoporosis, ceRNA(miR-33a), cell differentiation(+); PMID 32255731

Negatively regulated targets (1):
- miR-873-5p: Non-small cell lung cancer, cell stemness(+); PMID 33783940
